STRA13
Homo sapiens, miEAA, NPInter mature

microRNAs (36):
hsa-miR-494-3p, hsa-miR-4770, hsa-miR-532-3p, hsa-miR-127-5p, hsa-miR-136-3p, hsa-miR-708-3p, hsa-miR-133b, hsa-miR-143-3p, hsa-miR-744-3p, hsa-miR-7153-5p, hsa-miR-330-3p, hsa-miR-324-3p, hsa-miR-199b-5p, hsa-miR-3177-3p, hsa-miR-146b-5p, hsa-miR-326, hsa-miR-296-3p, hsa-miR-184, hsa-miR-665, hsa-miR-27b-3p, hsa-miR-216a-3p, hsa-miR-6088, hsa-miR-146a-3p, hsa-miR-299-3p, hsa-miR-28-3p,
hsa-miR-3139, hsa-miR-361-3p, hsa-miR-138-2-3p, hsa-miR-370-3p, hsa-miR-6893-3p, hsa-miR-199a-5p, hsa-miR-3681-3p, hsa-miR-371a-3p, hsa-miR-205-5p, hsa-miR-1913, hsa-miR-4286
